Organism: Drosophila melanogaster
Source: Alliance of Genome Resources curated wild-type expression

Genes expressed here (4):
- Root (Rootletin): (late embryonic stage, immunohistochemistry) PMID:26483560
- iav (inactive): (third instar larval stage, in situ reporter) PMID:21931740
- nompC (no mechanoreceptor potential C): (third instar larval stage, in situ reporter) PMID:21931740; (larval stage, in situ reporter) PMID:20696376
- fd3F (forkhead domain 3F): (embryonic stage 12, RNA in situ) PMID:21283833; (embryonic stage 13, RNA in situ) PMID:21283833; 1 more

Structure: abdominal vch1 neuron
Neuron of abdominal ventral monoscolopidial chordotonal organ vch1. Fasciculates in branch c of the segmental nerve, SNc (Campos-Ortega and Hartenstein, 1997).
Identifier: FBbt:00002460
Synonyms: vchA neuron
Parent terms: is a vch1 neuron; is a abdominal vch neuron
